# ICD10:E78

Organism: Homo sapiens
Source: DISEASES (Jensen lab), knowledge channel; confidence from 1 to 5

Genes annotated directly (4):
- APOC2 (apolipoprotein C2): confidence 4, UniProtKB-KW
- APOE (apolipoprotein E): confidence 4, UniProtKB-KW
- LDLRAP1 (low density lipoprotein receptor adaptor protein 1): confidence 5, MedlinePlus | confidence 4, UniProtKB-KW
- LPL (lipoprotein lipase): confidence 5, MedlinePlus | confidence 4, UniProtKB-KW

Genes annotated directly: confidence 5, MedlinePlus (24):
ABCA1, HADHB, CPT2, POR, SLC25A20, SAR1B, APOA1, ACADS, LDLR, APOB, PEX7, PCSK9, CPT1A, DHCR7, HSD3B7, ECM1, LCAT, PHYH, ACADM, ANGPTL3, MTTP, ACADVL, HADHA, AKR1D1
